Organism: Danio rerio
Source: FishEnrichr library Phenotype GeneRIF Predicted zscore
Set type: genes predicted for the term from their co-expression with genes already linked to it

Genes (90):
adgra2, akt2, amotl2a, bhlhe22, bmp10, cav1, col18a1a, dtnba, dusp6, egfl7, elovl4b, epas1b, epha4a, ephb4a, esama, fbn3, fezf2, fgfr2, flncb, flt1, fn1a, foxc1a, foxo4, frem1b, fus,
gas6, gata4, gata5, gatd3l, gsk3ba, guca1ab.1, heg1, hmcn2, hs3st3l, hspb7, il6st, jam3b, kank2, kdm6ba, kdr, kdrl, lama5, lamb1a, macf1a, mcamb, mdka, mef2ca, meis1b, mmp15b, myh10,
myo18aa, myo18ab, myo1cb, ndrg1b, ndrg4, nme2a, notch1b, notch3, nppa, opn1lw1, opn1lw2, opn1sw2, opn4.1, pax6a, pax6b, ppp2r3a, ptch2, qkia, rbp3, rho, rhoua, rock2a, sele, six3b, sox18,
sptan1, tbx20, tbx2b, tfap2a, tgfb3, tie1, tnnt2a, trpv4, vclb, vgll4b, vsx1, vsx2, yap1, zeb1b, zeb2a

Set: adherens junction organization
